Hydroxyzine H1-Antihistamine Action
Homo sapiens, SMPDB, Enrichment Map gene sets

Identifier: SMP0058936

Genes (8):
GNAQ GNB1 GNG2 HRH1 ITPR1 NFKB1 PLCB1 PRKCB
